CoA-ligase activity
Homo sapiens, Harmonizome dataset GO Molecular Function Annotations 2025

Catalysis of the reaction: substrate + ATP + CoASH = AMP + diphosphate + substrate-CoA. (Gene Ontology, GO_0016405)

Link: http://amigo.geneontology.org/amigo/term/GO:0016405
Set type: molecular function
Association: gene-molecular function associations from curated gene annotations
Measurement: association by literature curation

Genes (11):
ACSS2, SLC27A2, ACSM1, ACSM2B, ACSF3, ACSS3, ACSS1, ACSL1, SLC27A5, AACS, ACSM2A
